proteasome complex
Homo sapiens, Harmonizome dataset COMPARTMENTS Curated Protein Localization Evidence Scores

A large multisubunit complex which catalyzes protein degradation, found in eukaryotes, archaea and some bacteria. In eukaryotes, this complex consists of the barrel shaped proteasome core complex and one or two associated proteins or complexes that act in regulating entry into or exit from the core. (Gene Ontology, GO_0000502)

Set type: cellular component
Association: protein-cellular component associations by integrating evidence from manual literature curation
Measurement: association by literature curation

Genes (62):
PSMF1, PSMA3, PSMC4, PSMC5, PSMD2, PSMD3, PSMD1, PSMD6, PSMD7, PSMC3, PSMC2, PSMD9, ADRM1, PSMC1, PSMA5, PSMA4, PSMA7, PSMA1, PSMA2, PSMD4, PSMC6, PSMD8, PSMB7, PSMB6, PSMB5,
PSMB4, PSMB3, SEM1, PSMB1, PSMD14, PSMD11, PSMD10, PAAF1, PSMA6, PSMD12, PSMD13, PSMB2, PSME3, PSME2, PSMB9, VCP, PSME1, PSMD5, PSMB10, PSMB8, USP14, TXNL1, POMP, UBE3C, UBE3A,
RAD23B, RAD23A, UBQLN1, HSPB1, UCHL5, ECPAS, ZFAND2A, PSMB11, PSMA8, UBR1, IDE, SLC10A2
